Secreted Factors
Mus musculus, Matrisome Project master list (Naba et al. 2012, PMID:22159717)

Parent terms: is a Matrisome-associated

Members (367):
Frzb, Tnfsf15, Gm13276, Ifna14, Prl3d1, Ccl19, Hbegf, Il1b, Inha, Prl4a1, Fgf15, Shh, Cxcl9, Cntf, Wnt3, Kitl, Cxcl13, Hgfac, Sfrp2, Ntf5, Egfl7, Ifne, Fgf8, S100a2, Scube2,
Bmp6, Mstn, Cxcl10, Gm13271, Gm13288, Rptn, Tnfsf11, Ctf2, Nrg4, Insl5, Il12a, Ctf1, Fgf13, Tnfsf8, Tnfsf9, Igf2, Ccl21b, Il34, Il24, Crlf1, Il36rn, Angpt1, Vegfd, Wnt3a, Cx3cl1,
Tnfsf10, Cxcl2, Prl3b1, Prl8a9, Fgfbp3, Mdk, S100a9, Megf10, Ifna1, Tgfb1, Il7, Bmp8b, Chrdl1, Insl6, Fgf11, Ltb, Inhbb, Gdf1, Ccl26, Fgf14, Fgf22, Wnt7b, Prl8a2, Igf1, Il6,
Ifna9, Artn, Flt3l, Tnfsf14, Wfikkn1, Wnt2, Lif, Ifna13, Angptl6, Prl2c4, Angpt2, Fstl3, S100a10, Ccl27al, Megf11, Prl2a1, Tchhl1, Lefty2, Ppbp, Ccl17, Cfc1, Megf6, Gm5849, Bmp10, Ifna5,
Ccl24, Pik3ip1, Inhba, Il1a, Il13, Ccl7, Tnfsf13, Inhbe, Scube3, Wnt5b, Cxcl11, Cbln4, S100a1, Cxcl1, Prl8a1, Gdf15, Prl3a1, Lta, Ihh, Sfrp5, Tnfsfm13, Angptl1, Il17c, Pdgfc, Prl,
Bmp8a, Vwc2l, Nrtn, Flg, Cxcl15, Il3, Pdgfa, Bmp5, Prl7c1, Eda, Il22, Ifna15, Scube1, Wnt8a, Prl8a8, Wnt9b, Fgf10, Fasl, Hrnr, Csf2, Ism2, Epo, Il1f10, Fgf18, Prl7a1,
Brinp3, Pspn, Il36a, Ccl11, Wnt6, Ccl25, Tnfsf12, Il12b, S100a13, Il16, Ccl27a, Ccl12, Gm13277, S100b, Prl7b1, Wnt9a, Prl5a1, S100a14, Tgfa, Angptl7, Egfl6, Fgf20, Nodal, Gdnf, Ccl1,
Fgf6, Gm13289, Pf4, Ccl9, Ifnk, Wnt8b, Prl2c5, Fst, Epgn, Clcf1, Gdf3, Tpo, Areg, Dhh, Pdgfb, Ifna11, Ccl8, Insl3, Hgf, Pdgfd, Fgf12, Prl7a2, Prl2b1, Il20, Gm13278,
Wnt16, Erfe, Fgf7, Crhbp, Il19, Prl2c1, Wnt10b, Ins1, Nrg1, Ccl21c, Megf8, Ccl28, Flg2, Ccl6, Il4, Crlf3, Il36b, Gdf7, Gdf11, Ptn, Prl7d1, Ereg, Lep, Ifng, Angpt4,
Il17f, Bmp3, Wnt2b, Cxcl12, Ccl3, Csf3, Ngf, Cripto, Wnt11, S100a7a, Egf, Prl8a6, Il18, Crnn, Ifna4, Wnt7a, Sfrp1, Il17a, Cxcl3, Il11, Prl3d3, Megf9, Il9, Ccl5, S100a8,
Gdf2, Hcfc2, Sfrp4, Btc, Cbln3, Gm13287, S100z, Tnfsf13b, Ebi3, Angptl2, Ccl22, Fgf3, Ifna12, Gm13283, Ccl20, Angptl4, Ccl21a, Ifnz, Mst1, Fgf17, Csf1, Hcfc1, Prl6a1, Il10, Prl2c3,
Il23a, Cxcl5, Il17d, Chrd, Bmp15, Osm, S100a4, Xcl1, Prl2c2, Prl3d2, Il1f9, Ccl4, S100a3, Gdf6, Gm13279, Lefty1, Ifna16, Hhip, Bdnf, Ins2, C1qtnf12, Gdf5, Wif1, Il2, Bmp2,
S100a11, Ifna6, Wnt1, Tnfsf4, S100a6, Chrdl2, Ccl2, Vegfb, Cbln2, Fgf5, Gdf9, Ifna7, Tchh, Vwc2, Gm13272, Pgf, Fgf9, Tnf, Thpo, Gh, Vegfa, Inhbc, Gm13285, S100a16, Fgf1,
Ifnab, Ism1, Cbln1, Il25, Il1rn, S100a5, Egfl8, Gm13275, Nrg2, Ifna2, Wfikkn2, Tnfsf18, Wnt4, Wnt10a, Brinp2, Vegfc, Angptl3, Prl3c1, Bmp7, Cxcl14, Wnt5a, Ifnb1, Fstl1, Nrg3, Ccbe1,
Fgf23, Fgf2, Il15, Fgf21, Fgf16, Amh, Gdf10, Fgf4, Fgfbp1, Il17b, Tgfb2, Gm13290, Bmp4, S100g, Il5, Tgfb3, Ntf3
